# positive regulation of cell cycle (GO:0045787)

Organism: Caenorhabditis elegans
Source: WormEnrichr library GO Biological Process 2018
Set type: genes annotated to a Gene Ontology biological process

Genes (28):
- ccnk-1 (Cyclin-like domain-containing protein)
- cdc-25.1 (M-phase inducer phosphatase cdc-25.1)
- cdc-25.2 (M-phase inducer phosphatase;M-phase inducer phosphatase cdc-25.2)
- cdc-25.3 (M-phase inducer phosphatase cdc-25.3)
- cdc-25.4 (M-phase inducer phosphatase)
- cdk-1 (Cyclin-dependent kinase 1)
- cic-1 (Cyclin-C)
- cit-1.1 (Cyclin-T1.1)
- cit-1.2 (Cyclin-T1.2)
- cks-1 (Cyclin-dependent kinases regulatory subunit)
- cya-1 (G2/mitotic-specific cyclin-A1)
- cya-2 (Cyclin-like domain-containing protein)
- cyb-1 (G2/mitotic-specific cyclin-B1)
- cyb-2.1 (G2/mitotic-specific cyclin-B)
- cyb-2.2 (Cyclin N-terminal domain-containing protein)
- cyb-3 (G2/mitotic-specific cyclin-B3)
- cyd-1 (G1/S-specific cyclin-D)
- cye-1 (G1/S-specific cyclin-E)
- cyh-1 (Cyclin-H)
- cyl-1 (Cyclin L homolog cyl-1)
- cyy-1 (Cyclin-Y)
- dpl-1 (Transcription factor dpl-1)
- figl-1 (AAA domain-containing protein;Fidgetin-like protein 1;Spastin/Vps4 C-terminal domain-containing protein)
- pzf-1 (Paired zinc finger protein 1)
- T12C9.7 (CYCLIN domain-containing protein;Cyclin-like domain-containing protein)
- uri-1 (Unconventional prefoldin RPB5 interactor)
- W05G11.2 (pseudo)
- Y71G12B.27 (Cyclin-dependent kinases regulatory subunit)
